GO term: acetylxylan esterase activity
Species: Aspergillus nidulans FGSC A4
Database: Gene Ontology annotations
Description: Catalysis of the deacetylation of xylans and xylo-oligosaccharides.
Identifier: GO:0046555
Parent terms: is a carboxylic ester hydrolase activity
Aspect: molecular function
Evidence codes: IBA biological aspect of ancestor; IDA direct assay; IEA electronic annotation

Genes annotated directly (1):
- axeA: enables, IDA PMID:16844780; IBA; IEA
